BUB1 (BUB1 mitotic checkpoint serine/threonine kinase)
Homo sapiens, KEA3, PhosphoNetworks.rawKSI library

Content: substrates found on protein microarrays (PhosphoNetworks)

Substrates (107):
- MPP1 (MAGUK p55 scaffold protein 1)
- CBX1 (chromobox 1)
- JAK2 (Janus kinase 2)
- POP7 (POP7 ribonuclease P/MRP subunit)
- CSRP3 (cysteine and glycine rich protein 3)
- CSRP1 (cysteine and glycine rich protein 1)
- SMPX (small muscle protein X-linked)
- LRRFIP1 (LRR binding FLII interacting protein 1)
- NDUFB2 (NADH:ubiquinone oxidoreductase subunit B2)
- CSDC2 (cold shock domain containing C2)
- FIP1L1 (factor interacting with PAPOLA and CPSF1)
- XRCC4 (X-ray repair cross complementing 4)
- TOX (thymocyte selection associated high mobility group box)
- PPIE (peptidylprolyl isomerase E)
- CSDE1 (cold shock domain containing E1)
- ZNF428 (zinc finger protein 428)
- CENPS (centromere protein S)
- ASPSCR1 (ASPSCR1 tether for SLC2A4, UBX domain containing)
- ZFP36 (ZFP36 zinc finger CCCH-type)
- MEOX1 (mesenchyme homeobox 1)
- GPBP1L1 (GC-rich promoter binding protein 1 like 1)
- ZCCHC8 (zinc finger CCHC-type containing 8)
- TSC22D4 (TSC22 domain family member 4)
- AIRE (autoimmune regulator)
- LZTFL1 (leucine zipper transcription factor like 1)
- TRIP10 (thyroid hormone receptor interactor 10)
- TPI1 (triosephosphate isomerase 1)
- PPP1R13L (protein phosphatase 1 regulatory subunit 13 like)
- ZYX (zyxin)
- HNRNPK (heterogeneous nuclear ribonucleoprotein K)
- ERCC6L (ERCC excision repair 6 like DNA helicase)
- EXOSC3 (exosome component 3)
- ETF1 (eukaryotic translation termination factor 1)
- HLCS (holocarboxylase synthetase)
- NEUROD1 (neuronal differentiation 1)
- SAFB2 (scaffold attachment factor B2)
- UBXN1 (UBX domain protein 1)
- KHDRBS2 (KH RNA binding domain containing, signal transduction associated 2)
- SNRNP70 (small nuclear ribonucleoprotein U1 subunit 70)
- PHAX (phosphorylated adaptor for RNA export)
- TBX20 (T-box transcription factor 20)
- RBM17 (RNA binding motif protein 17)
- NMRAL1 (NmrA like redox sensor 1)
- ZHX1 (zinc fingers and homeoboxes 1)
- PQBP1 (polyglutamine binding protein 1)
- NUCLEOLIN (nucleolin multifunctional protein)
- BCL3 (BCL3 transcription coactivator)
- CSRP2 (cysteine and glycine rich protein 2)
- NOC2L (NOC2 like nucleolar associated transcriptional repressor)
- NUDT3 (nudix hydrolase 3)
- TERF2IP (TERF2 interacting protein)
- UROS (uroporphyrinogen III synthase)
- CDK9 (cyclin dependent kinase 9)
- FKBP1A (FKBP prolyl isomerase 1A)
- SSX2 (SSX family member 2)
- TRIM26 (tripartite motif containing 26)
- SRXN1 (sulfiredoxin 1)
- EIF4H (eukaryotic translation initiation factor 4H)
- NSUN3 (NOP2/Sun RNA methyltransferase 3)
- CCDC25 (coiled-coil domain containing 25)
- STIP1 (stress induced phosphoprotein 1)
- ASAP3 (ArfGAP with SH3 domain, ankyrin repeat and PH domain 3)
- CTTN (cortactin)
- ANKS1A (ankyrin repeat and sterile alpha motif domain containing 1A)
- SUMO4 (small ubiquitin like modifier 4)
- UBE2A (ubiquitin conjugating enzyme E2 A)
- ZNF765 (zinc finger protein 765)
- ATF6 (activating transcription factor 6)
- IL17B (interleukin 17B)
- ASCC1 (activating signal cointegrator 1 complex subunit 1)
- NAP1L1 (nucleosome assembly protein 1 like 1)
- NUP35 (nucleoporin 35)
- LIG1 (DNA ligase 1)
- TIMM23 (translocase of inner mitochondrial membrane 23)
- SLC4A1AP (solute carrier family 4 member 1 adaptor protein)
- PAXBP1 (PAX3 and PAX7 binding protein 1)
- PPP2R5D (protein phosphatase 2 regulatory subunit B'delta)
- XRCC1 (X-ray repair cross complementing 1)
- LAS1L (LAS1 like ribosome biogenesis factor)
- HCLS1 (hematopoietic cell-specific Lyn substrate 1)
- BFAR (bifunctional apoptosis regulator)
- PAGE4 (PAGE family member 4)
- NIPBL (NIPBL cohesin loading factor)
- CHGB (chromogranin B)
- EZH1 (enhancer of zeste 1 polycomb repressive complex 2 subunit)
- PPP1R8 (protein phosphatase 1 regulatory subunit 8)
- WDR45B (WD repeat domain 45B)
- TCEAL6 (transcription elongation factor A like 6)
- IRF3 (interferon regulatory factor 3)
- LINC00471 (long independently transcribed non-coding RNA 471)
- MYRF (myelin regulatory factor)
- KHDC4 (KH domain containing 4, pre-mRNA splicing factor)
- CCM2 (CCM2 scaffold protein)
- SMARCA4 (SWI/SNF related BAF chromatin remodeling complex subunit ATPase 4)
- EIF4B (eukaryotic translation initiation factor 4B)
- HIRIP3 (HIRA interacting protein 3)
- CC2D1A (coiled-coil and C2 domain containing 1A)
- MRPL10 (mitochondrial ribosomal protein L10)
- EXOSC7 (exosome component 7)
- MDM4 (MDM4 regulator of p53)
- MLX (MAX dimerization protein MLX)
- NCBP2 (nuclear cap binding protein subunit 2)
- HHAT (hedgehog acyltransferase)
- SPAG7 (sperm associated antigen 7)
- NEK3 (NIMA related kinase 3)
- MDM2 (MDM2 proto-oncogene)
- TBC1D10B (TBC1 domain family member 10B)
